Organism: Homo sapiens
Source: miEAA, miRTarBase mature

microRNAs (68):
hsa-miR-1285-3p hsa-miR-1287-3p hsa-miR-130a-3p hsa-miR-130b-3p hsa-miR-1468-3p hsa-miR-185-3p hsa-miR-185-5p hsa-miR-192-5p hsa-miR-19a-3p hsa-miR-19b-3p hsa-miR-20a-5p hsa-miR-215-5p hsa-miR-301a-3p hsa-miR-301b-3p hsa-miR-3187-5p hsa-miR-3190-3p hsa-miR-3202 hsa-miR-3613-3p hsa-miR-3666 hsa-miR-3714 hsa-miR-377-5p hsa-miR-380-5p hsa-miR-3943 hsa-miR-4295 hsa-miR-4306
hsa-miR-432-5p hsa-miR-4492 hsa-miR-4498 hsa-miR-4505 hsa-miR-4533 hsa-miR-454-3p hsa-miR-4644 hsa-miR-4668-5p hsa-miR-4722-5p hsa-miR-4768-3p hsa-miR-484 hsa-miR-485-5p hsa-miR-5001-5p hsa-miR-5189-5p hsa-miR-519a-3p hsa-miR-519b-3p hsa-miR-519c-3p hsa-miR-548aj-5p hsa-miR-548aw hsa-miR-548f-5p hsa-miR-548g-5p hsa-miR-548x-5p hsa-miR-563 hsa-miR-5787 hsa-miR-605-3p
hsa-miR-6085 hsa-miR-612 hsa-miR-6732-5p hsa-miR-6768-3p hsa-miR-6798-5p hsa-miR-6808-5p hsa-miR-6813-5p hsa-miR-6819-3p hsa-miR-6833-5p hsa-miR-6860 hsa-miR-6877-3p hsa-miR-6884-5p hsa-miR-6893-5p hsa-miR-7114-5p hsa-miR-762 hsa-miR-7974 hsa-miR-8089 hsa-miR-940

microRNA set: DLG5
